# PMC2994895-pone.0015092.s001.xls-GENE LIST-both Down Genes

Organism: Homo sapiens
Source: Enrichr library Rummagene signatures
Set type: gene sets mined from supplementary tables of open-access papers
Resource: https://rummagene.com/

Labelled down (616):
NRM, KDM2B, RNF43, NUSAP1, BLTP2, FKBP4, HAUS1, MTFP1, NOP14, SYK, MCM3, TOMM40, PPP1R14B, CHD7, CDCA3, KANK1, POLR1B, RCN1, RAD51, HASPIN, NOP56, SOX4, UTP25, DCUN1D5, GRSF1,
E2F8, MCAM, ANP32CP, DNAJA3, PARP2, NELFCD, ILF2, GRPEL1, SART3, IL17RB, HNRNPR, BRD7, CACYBP, SKP2, USP7, CHEK2, POLA1, SF3A3, ASF1B, SRSF6, SLC12A2, TYMS, PTTG2, PTTG1, NRTN,
TMEM39B, FKBP5, HSPE1, NUP107, PYCR3, CCDC86, METTL3, RIOX2, SKA3, SACK1D, STX3, GEMIN4, RFC4, GINS1, ANP32B, METTL16, ASCL2, MTFR2, FASTKD4, TAF4B, TEAD2, CIT, EPHA4, PDSS1, BCS1L,
MYRIP, MRPL50, DNAJC9, MSX1, MYO19, CHCHD3, MYCLP1, PPRC1, CRTC3, NDUFAF4, PRPF4, RFWD3, BLMH, ACD, UBAP2L, SEMA4D, CABLES1, AUTS2, E2F1, UBQLN4, MTERF3, NMT1, RFC3, CFAP20, NEMP1,
PFAS, GPT2, AURKA, HILPDA, SLC7A5, REPIN1, GLB1L2, TEX10, RRM2, CNOT9, SAMD1, PATL1, TFDP1, VSNL1, MRPL11, GINS4, TEX30, E2F7, KLHL42, BMP7, TDP1, HAUS8, SLC1A4, TMTC4, UQCRFS1,
FBXL14, RFC5, CBX1, NCAPD3, RPA2, PMAIP1, RMI2, CSRP2, SRPK1, MRGBP, RAD51C, TMEM109, AHSA1, ANP32A, POLR1E, TELO2, EXOSC3, CSE1L, SLC19A1, SRSF1, FAM43A, PWP2, HNRNPAB, COPS3, PIDD1,
RAD1, DPEP1, DESI2, CCNA2, TXNDC12, RUVBL1, ENC1, XPO1, H2AX, NCAPG2, NDC1, SUV39H2, ANGEL1, TBCD, ZMYND19, DSCC1, PLK1, CDCA4, NUCLEOLIN, SMAD9, CHERP, BUB1B, CRLS1, GTPBP6, MSH6,
RNASEH2A, FOXM1, NUP85, KANSL2, RPS19BP1, PSRC1, MRPS6, SSRP1, NOC2L, STIL, EXOSC2, MRM2, PTTG3P, PSAT1, TATDN2, SORD, SNRNP40, MYCL, POMGNT2, SAAL1, MRPL4, ARIH2, CYB5B, ANKRD16, ICMT,
STXBP6, NUP88, ZCCHC14, TEAD4, BMP4, BEND3, EXOSC8, ANKH, SCD, MYH4, NINJ1, EPHB3, JADE3, PPM1G, SLC29A1, ODC1, POLD3, ZNRF3, PCLAF, ID3, PRPF31, COLGALT1, RMI1, HSPA14, CCDC50,
PYCR1, MRTO4, RCN2, PLEKHA2, POLR3K, ARL6IP6, TSEN54, BOK, UTP4, MRPS26, TACC3, CDC7, PTCH1, FGFR4, FANCI, PEX5, MCM7, TIMELESS, HDHD5, WEE1, LIG1, MCMBP, PIGY, PSIP1, PYCR2,
CHAF1A, ZNF367, SYBU, TSN, TRA2B, GPN3, CHD1L, PRIM1, SRSF7, CDK4, XPOT, SNU13, CNPY3, BIRC5, UCK2, MSH2, POLR2G, TP53, HMGB2, CNPY2, RANGAP1, MYB, UMPS, RHOBTB3, NUP62,
FKTN, CNTNAP2, RANBP1, TYRO3, SIVA1, MCM2, NUP210, LONP1, EXOSC5, TMEM97, LSM2, NSMF, ELAPOR1, PAXIP1, NIF3L1, MANEAL, PPM1H, GAR1, ERLIN1, PIGU, GLS2, COQ8A, CEMIP, CPOX, NOP16,
FEN1, CKS1B, TOMM5, MCM5, CASP2, ALDH1B1, DCLRE1B, FBXO45, MTMR4, ESPL1, CDC6, ETS2, CLDN2, GPSM2, MACROH2A2, HDAC2, TCF3, NOLC1, ATAD2, GJA1, USP1, USP31, EPHB2, NOTCH1, PCNA,
ZNF275, RXYLT1, HELLS, PKMYT1, NUP155, DTNBP1, USP13, LRP4, MTARC1, PALD1, POLR2D, IPO4, RPP30, KRI1, PHF19, EZH2, SUB1, TBC1D4, FOXRED2, TFRC, TMEM80, MLLT6, DKC1, EXO1, EBNA1BP2,
TIMM44, MCM6, DTL, MLEC, NUP35, CHCHD4, SLC6A6, ANAPC5, ORC1, MIS18A, BCCIP, GPATCH4, TOMM34, HJURP, PDZD2, JPH1, SPC24, AUNIP, AXIN2, MT1X, MAP3K20, MORC4, NUDT21, TMPO, SEPHS1,
KBTBD7, SLC39A8, EXOSC9, BUD13, CENPO, ZWINT, KIF2C, POLE2, UQCRFS1P1, SAE1, CYTIP, SPAG5, TFAM, NSD2, SETSIP, SPR, CD320, SAPCD2, MYO10, CDCA7, NUDT15, NCAPG, RFXAP, YDJC, CUEDC2,
NASP, RBMX, GINS3, RRM1, LSM7, SRSF2, SERBP1, FAM216A, FBXO5, PITHD1, TOR3A, DONSON, TNS4, PARP1, CDKN3, BAZ1B, CDC25A, MRM3, UHRF1, ARID5B, CBX2, SNRNP25, CENPM, MCM4, NAGA,
RANGRF, SUPT4H1, TICRR, DHFR, GGCT, RAE1, VKORC1, TXLNG, EDAR, SAP30, MTHFD1L, ZNF511, NUP188, DNMT1, TTI1, RPA1, PHF10, RAD54B, MKI67, AK2, IARS1, BARD1, TCERG1, TUBGCP4, CDT1,
CENPA, NAV3, MT2A, STEAP3, KNOP1, LGR5, WDR77, THOC6, MND1, HES6, CCDC85B, CCNF, KDM1A, GART, MALSU1, PATZ1, BRAT1, SHQ1, SUPT16H, TESC, SET, GJB2, MYBL2, HMCES, MAD2L1,
MRPL39, TIMM21, LMNB2, PRPS1, RGMB, TSEN15, ANKS6, SCLY, TCOF1, POLE3, NUP93, CDC45, PXYLP1, POLD2, GMPS, DHFR2, LBR, SNRPB, DNAAF5, TPX2, PARPBP, MCM10, LYAR, CDCA8, RAB15,
BRI3BP, TTL, TMEM209, DDX20, PIMREG, NUP205, RAD54L, PRKRA, KIF18B, PA2G4, SYNCRIP, MEPCE, PSMG1, CCND2, SPC25, LSM6, C2CD4A, EEF1E1, CENPU, THEM6, PCID2, CDK2, IMMP1L, PRR3, ERI1,
EIF4EBP1, GPC4, CCT6A, TSR1, TRIP13, UBE2T, TMEM131L, CEP76, HMGB3, CMTM7, FERMT1, PGAM5, SLC25A15, SUV39H1, NIT2, PIAS2, TAF5, SNRPD1, DHRS2, SIGMAR1, KNSTRN, TTLL12, ECE2, PDZD8, STRBP,
LRIG1, RBM12, NCAPH, CCNE1, CENPN, AURKB, PALS1, DHX33, HEXD, SIMC1, BTG3, BICD1, KIF15, TSPAN5, SAC3D1, SLC25A19, PPIF, ACBD6, FAF1, CHAF1B, TSC22D1, FIGNL1, RNPS1, IPO9, SLBP,
ARMC10, MRPL16, NSMCE4A, NEIL2, HMGB1, KHK, NCAPD2, NUP43, CMSS1, SMOC2, PES1, KIF20A, TANGO6, OIP5, KHSRP, ETV4, ERCC6L, DCK, CTPS1, CDCA2, NXT1, ILF3, POLD1, UBR7, KLHDC4,
HNRNPA0, CSNK2A2, UNG, CD44, RPL39L, CDCA5, IMPA2, UBE3D, TFDP3, PAICS, RCC2, PDCD11, LSM5, GINS2, POLA2, MELK

Study: PMC2994895
